# increased protein localization to pericentric heterochromatin during vegetative growth

Organism: Schizosaccharomyces pombe
Source: PomBase single-locus phenotype annotations

A cell phenotype observed in the vegetative growth phase of the life cycle in which the localization of a protein to heterochromatin in pericentric regions is increased.

Genes whose perturbation gives this phenotype (9):
- cbf11 (DNA-binding transcription factor, CBF1/Su(H)/LAG-1 family Cbf11): cbf11delta (deletion, Chromatin immunoprecipitation experiment) PMID:37288768
- ckb1 (CK2 family regulatory subunit Ckb1): ckb1delta (deletion, Chromatin immunoprecipitation experiment) PMID:21215368
- clr3 (class 2 histone deacetylase Clr3): clr3delta (deletion, Chromatin immunoprecipitation experiment) PMID:41786738; clr3delta (deletion, Chromatin immunoprecipitation experiment) PMID:36200823
- clr4 (histone lysine H3-K9 methyltransferase (Suv39) Clr4): clr4-I418P (amino_acid_mutation, Not assayed or wild type, Chromatin immunoprecipitation experiment) PMID:28682306; clr4-F449Y (amino_acid_mutation, Not assayed or wild type, Chromatin immunoprecipitation experiment) PMID:28682306; clr4delta (deletion, quantitative PCR) PMID:16762840
- cnp1 (centromere-specific histone H3 CENP-A): cnp1+ (wild_type, Overexpression, Chromatin immunoprecipitation experiment) PMID:23936074
- msc1 (Swr1 complex histone demethylase subunit Msc1): msc1delta (deletion, Chromatin immunoprecipitation experiment) PMID:19164572
- set1 (histone H3-K4 methyltransferase Set1): set1-RRM1delta (fusion_or_chimera, Knockdown, Chromatin immunoprecipitation experiment) PMID:25356590; set1-F (fusion_or_chimera, Not assayed or wild type, Chromatin immunoprecipitation experiment) PMID:25356590; set1-RRM2delta (fusion_or_chimera, Knockdown, Chromatin immunoprecipitation experiment) PMID:25356590
- sfh1 (RSC complex subunit Sfh1): sfh1-13 (amino_acid_mutation, Not assayed or wild type, cell growth assay) PMID:36200823
- SPOM_SPAC9G1.08C (phospholipase): phi1delta (deletion, Chromatin immunoprecipitation experiment) PMID:40193710

Further genes annotated to more specific terms (14):
- hht2 (histone H3 h3.2)
- hht3 (histone H3 h3.3)
- eri1 (double-strand siRNA ribonuclease Eri1)
- epe1 (Jmjc domain-containing protein Epe1)
- swi6 (heterochromatin (HP1) family chromodomain protein Swi6)
- clr2 (SHREC complex subunit Clr2)
- chp2 (heterochromatin (HP1) family chromodomain protein Chp2)
- ago1 (argonaute)
- cul4 (CLRC complex subunit, cullin 4)
- rhp6 (ubiquitin-conjugating enzyme E2 2)
- mit1 (SHREC complex ATP-dependent chromatin remodeller Mit1)
- hht1 (histone H3 h3.1)
- cdc20 (DNA polymerase epsilon catalytic subunit Cdc20)
- clr1 (SHREC complex intermodule linker subunit Clr1)

Identifier: FYPO:0004380
Synonyms: increased protein localisation to pericentric heterochromatin during vegetative growth; increased protein localization to centric heterochromatin during vegetative growth; increased protein localization to nuclear pericentric heterochromatin during vegetative growth
Parent terms: is a abnormal protein localization to chromosome during vegetative growth; is a abnormal protein localization to pericentric heterochromatin
Child terms with annotated genes: increased protein localization to heterochromatin at centromere outer repeat region (15); increased protein localization to heterochromatin at centromere inner repeat (7)
